Gene set: PMC3470785-NIHMS377161-supplement-3.pdf-442-STAT3 STAT3
Species: Homo sapiens
Database: Enrichr library Rummagene transcription factors
Study: PMC3470785
Set type: gene sets mined from supplementary tables of open-access papers
Resource: https://rummagene.com/

Genes (40):
- APC2 (APC regulator of Wnt signaling pathway 2)
- ATG4A (autophagy related 4A cysteine peptidase)
- CABP2 (calcium binding protein 2)
- CDADC1 (cytidine and dCMP deaminase domain containing 1)
- CDC7 (cell division cycle 7)
- CFLAR (CASP8 and FADD like apoptosis regulator)
- GATA4 (GATA binding protein 4)
- GNG7 (G protein subunit gamma 7)
- GNPTG (N-acetylglucosamine-1-phosphate transferase subunit gamma)
- GREM1 (gremlin 1, DAN family BMP antagonist)
- IKZF1 (IKAROS family zinc finger 1)
- JAK3 (Janus kinase 3)
- LRP6 (LDL receptor related protein 6)
- MDM4 (MDM4 regulator of p53)
- MED17 (mediator complex subunit 17)
- MMP3 (matrix metallopeptidase 3)
- NCOA1 (nuclear receptor coactivator 1)
- NOL4 (nucleolar protein 4)
- NPL (N-acetylneuraminate pyruvate lyase)
- PIP4K2B (phosphatidylinositol-5-phosphate 4-kinase type 2 beta)
- PIWIL2 (piwi like RNA-mediated gene silencing 2)
- PKD1 (polycystin 1, transient receptor potential channel interacting)
- PLA2G1B (phospholipase A2 group IB)
- PSMD8 (proteasome 26S subunit, non-ATPase 8)
- PYGL (glycogen phosphorylase L)
- RBBP4 (RB binding protein 4, chromatin remodeling factor)
- RBM14 (RNA binding motif protein 14)
- RBM14-RBM4 (RBM14-RBM4 readthrough)
- RGS12 (regulator of G protein signaling 12)
- RORC (RAR related orphan receptor C)
- SDR16C5 (short chain dehydrogenase/reductase family 16C member 5)
- SERPINB13 (serpin family B member 13)
- SERPINI1 (serpin family I member 1)
- SGCE (sarcoglycan epsilon)
- TIGAR (TP53 induced glycolysis regulatory phosphatase)
- TMEM121B (transmembrane protein 121B)
- UBE2N (ubiquitin conjugating enzyme E2 N)
- UBE2NL (ubiquitin conjugating enzyme E2 N like (gene/pseudogene))
- USPL1 (ubiquitin specific peptidase like 1)
- ZNF445 (zinc finger protein 445)
